Organism: Rattus norvegicus
Source: Gene Ontology annotations
Aspect: biological process
Evidence codes: IEA electronic annotation; ISO sequence orthology; ISS sequence or structural similarity

Genes annotated directly (4):
- Hscb (HscB mitochondrial iron-sulfur cluster co-chaperone): involved in, ISO
- Stk3 (serine/threonine kinase 3): acts upstream of or within, ISO | involved in, IEA
- Stk4 (serine/threonine kinase 4): acts upstream of or within, ISO | involved in, IEA
- Thoc5 (THO complex subunit 5): involved in, ISS; ISO

Further genes annotated to more specific terms (4):
Vegfa, Zfpm1, Tal1, Cdan1

GO term: primitive hemopoiesis
A first transient wave of blood cell production that, in vertebrates, gives rise to erythrocytes (red blood cells) and myeloid cells.
Identifier: GO:0060215
Synonyms: primitive haematopoiesis; primitive haemopoiesis
Parent terms: is a embryonic hemopoiesis
Child terms with annotated genes: hemangioblast cell differentiation (1); primitive erythrocyte differentiation (4)
